# replication fork protection complex

Organism: Homo sapiens
Source: Gene Ontology annotations
Aspect: cellular component
Evidence codes: IBA biological aspect of ancestor; IPI physical interaction

A heterotrimeric replication-pausing complex conserved in eukaryotes and associated with the replication fork; the complex stabilizes stalled replication forks and is thought to be involved in coordinating leading- and lagging-strand synthesis and in replication checkpoint signaling. Required for maximal fork speed both in vivo and in vitro.

Genes annotated directly (2):
- TIMELESS (timeless circadian regulator): part of, IPI PMID:32705708; IBA
- TIPIN (TIMELESS interacting protein): part of, IPI PMID:32705708; IBA

Identifier: GO:0031298
Synonyms: fork pausing complex; FPC
Parent terms: is a nuclear protein-containing complex; part of nuclear replication fork
